# phospholipid catabolic process (GO:0009395)

Organism: Caenorhabditis elegans
Source: WormEnrichr library GO Biological Process GeneRIF
Set type: genes linked to the term through PubMed papers that mention both

Genes (10):
- paqr-2 (Adiponectin receptor protein)
- nhr-25 (Nuclear hormone receptor family member nhr-25)
- sorf-1 (Suppressor of organelle fusion 1)
- ipla-1 (Intracellular phospholipase A1)
- acs-4 (long-chain-fatty-acid--CoA ligase)
- ptr-24 (SSD domain-containing protein)
- sorf-2 (Suppressor of organelle fusion 2)
- gspd-1 (Glucose-6-phosphate 1-dehydrogenase)
- grl-21 (Ground-like domain-containing protein)
- pign-1 (GPI ethanolamine phosphate transferase 1)
